# Glutamatergic neuron, Dorsolateral prefrontal cortex

Organism: Homo sapiens
Source: CellMarker 2.0
Tissue: Dorsolateral prefrontal cortex
Condition: normal

Marker genes (3):
- CAMKII-alpha: experiment (PMID 12513943)
- TBR1 (T-box brain transcription factor 1): experiment (PMID 12513943)
- BDNF (brain derived neurotrophic factor): experiment (PMID 12513943)

Cell Ontology: CL:0000679
Papers: MRNA expression patterns and distribution of white matter neurons in dorsolateral prefrontal cortex of depressed patients differ from those in schizophrenia patients. Biological psychiatry 2003 (PMID 12513943)
